Gene list: PMC7835514 F1
Species: Homo sapiens
Database: Enrichr library PFOCR Pathways 2023
Study: PMC7835514
Set type: genes read from a pathway figure of a published paper
Resource: https://pfocr.wikipathways.org/

Genes (10):
ETV4, ID2, NKX2-1, SOX2, FGF10, SHH, SOX9, HHIP, SCGB1A1, ETV5
